L-arginine biosynthetic process
Candida dubliniensis CD36, Gene Ontology annotations

The chemical reactions and pathways resulting in the formation of arginine, 2-amino-5-(carbamimidamido)pentanoic acid.

Identifier: GO:0006526
Synonyms: arginine anabolism; arginine biosynthesis; arginine formation; arginine synthesis
Parent terms: is a arginine metabolic process; is a glutamate family amino acid biosynthetic process
Aspect: biological process
Evidence codes: IEA electronic annotation

Genes annotated directly: acts upstream of or within, IEA (4):
- ARG3 (ornithine carbamoyltransferase)
- ARG5,6 (bifunctional acetylglutamate kinase/N-acetyl-gamma-glutamyl-phosphate reductase)
- ARG8 (acetylornithine transaminase)
- ECM42 (glutamate N-acetyltransferase)
